sodium ion transport (GO:0006814)
Drosophila melanogaster, FlyEnrichr library GO Biological Process GeneRIF Predicted zscore

Set type: genes predicted for the term from their co-expression with genes already linked to it

Genes (79):
- AMPKalpha (AMP-activated protein kinase alpha subunit)
- AP-2alpha (Adaptor Protein complex 2, alpha subunit)
- Asx (Additional sex combs)
- Atx2 (Ataxin-2)
- bab2 (bric a brac 2)
- beta-Spec (beta Spectrin)
- boss (bride of sevenless)
- brp (bruchpilot)
- bs (blistered)
- Ca-alpha1D (Ca[2+]-channel protein alpha[[1]] subunit D)
- cac (cacophony)
- Cadps (Calcium-dependent secretion activator)
- Calx (Na/Ca-exchange protein)
- CanA1 (Calcineurin A1)
- csw (corkscrew)
- Dab (Disabled)
- DCTN1-p150 (Dynactin 1, p150 subunit)
- didum (dilute class unconventional myosin)
- dnr1 (defense repressor 1)
- DopEcR (Dopamine/Ecdysteroid receptor)
- Dscam2 (Down syndrome cell adhesion molecule 2)
- EndoA (Endophilin A)
- Fife (fife)
- flfl (falafel)
- Fur1 (Furin 1)
- GluClalpha (Glutamate-gated chloride channel subunit alpha)
- hiw (highwire)
- hppy (happyhour)
- Ir84a (Ionotropic receptor 84a)
- Khc-73 (Kinesin heavy chain 73)
- lap (like-AP180)
- Letm1 (Leucine zipper and EF-hand containing transmembrane protein 1)
- LIMK1 (LIM domain kinase 1)
- Lpin (Lipin)
- LpR2 (Lipophorin receptor 2)
- Marf (Mitochondrial assembly regulatory factor)
- Mhcl (Myosin heavy chain-like)
- milt (milton)
- Mob2 (Mob2)
- mon2 (monensin sensitivity 2)
- na (narrow abdomen)
- NaCP60E (Na channel protein 60E)
- Nep4 (Neprilysin 4)
- Nmdar1 (NMDA receptor 1)
- nompC (no mechanoreceptor potential C)
- oc (ocelliless)
- pan (pangolin)
- pasha (partner of drosha)
- Pi4KIIIalpha (Phosphatidylinositol 4-kinase III alpha)
- Piezo (piezo)
- ps (pasilla)
- pyd (polychaetoid)
- qvr (quiver)
- Rbp (RIM-binding protein)
- rg (rugose)
- RhoGAP100F (Rho GTPase activating protein at 100F)
- rtp (retinophilin)
- RyR (Ryanodine receptor)
- sdt (stardust)
- sgg (shaggy)
- Sh (Shaker)
- shot (short stop)
- siz (schizo)
- sky (skywalker)
- slo (slowpoke)
- spir (spire)
- stmA (stambha A)
- syd (sunday driver)
- Syn (Synapsin)
- Syt1 (Synaptotagmin 1)
- tay (tay bridge)
- tim (timeless)
- tn (thin)
- Treh (Trehalase)
- tutl (turtle)
- unc-104 (uncoordinated-104)
- unc79 (uncoordinated 79)
- unc80 (uncoordinated 80)
- Vav (Vav guanine nucleotide exchange factor)
